Organism: Homo sapiens
Source: SMPDB, Enrichment Map gene sets

Genes (1):
- ACE (angiotensin I converting enzyme)

Pathway: Spirapril Metabolism Pathway
Identifier: SMP0000598
